Gene set: MAPK14
Species: Homo sapiens
Database: Harmonizome dataset PhosphoSitePlus Substrates of Kinases
Description: mitogen-activated protein kinase 14. The protein encoded by this gene is a member of the MAP kinase family. MAP kinases act as an integration point for multiple biochemical signals, and are involved in a wide variety of cellular processes such as proliferation, differentiation, transcription regulation and development. This kinase is activated by various environmental stresses and proinflammatory cytokines. The activation requires its phosphorylation by MAP kinase kinases (MKKs), or its autophosphorylation triggered by the interaction of MAP3K7IP1/TAB1 protein with this kinase. The substrates of this kinase include transcription regulator ATF2, MEF2C, and MAX, cell cycle regulator CDC25B, and tumor suppressor p53, which suggest the roles of this kinase in stress related transcription and cell cycle regulation, as well as in genotoxic stress response. Four alternatively spliced transcript variants of this gene encoding distinct isoforms have been reported. [provided by RefSeq, Jul 2008] (NCBI Entrez Gene Database, 1432)
Link: http://www.ncbi.nlm.nih.gov/gene/1432
Set type: kinase
Association: substrate-kinase associations from low-throughput or high-throughput phosphoproteomics data
Measurement: association by data aggregation

Genes (112):
NR3C1, AHNAK, RBPJ, MEF2C, PAK6, MAPK14, MEF2A, EIF4EBP1, NCOA2, BCL2L1, TCF3, STAT1, KHSRP, TWIST1, RPS6KA4, NOXA1, H3C1, EIF2AK2, KCNB1, FPR1, GSK3B, KAT5, MZF1, RCAN1, HBP1,
PRKCE, EIF2S1, KRT8, RUNX2, MYB, PTPN7, PXN, PPARGC1A, ESR1, FGFR1, EPS15, CRYAB, RPS6KA5, FOXO1, MKNK1, DROSHA, PRDX6, AR, EWSR1, NFATC4, MYF6, CASP8, PIP4K2B, GJA1, EZH2,
NCOA3, MITF, SMARCD3, TP53, TAB1, RB1, NFATC1, NCF1, ELK1, DDIT3, MAPKAPK2, SREBF1, S100A9, CDX2, HNF4A, CDKN1A, ZNHIT1, RARG, USF1, AKT1, XBP1, CCND2, ATG5, MAFA, SCN8A,
KARS1, SIAH2, CASP3, PDX1, BCL2, SLC6A4, IFNAR1, SLC9A1, SHC1, DLX5, PSMD1, HSPA5, RPS27, IWS1, DDX5, ADAM17, MAOA, EEA1, F3, STAT4, STAT3, ATF2, ETV6, MAPKAPK5, BTG2,
H3-3B, JDP2, SP7, HSPB1, FOXO3, BAZ1B, LIMK1, SMAD9, ELAVL1, EGFR, PGRMC1, CDKN1C
